# ketone catabolic process

Organism: Escherichia coli K-12
Source: Gene Ontology annotations
Aspect: biological process
Evidence codes: IEA electronic annotation; IMP mutant phenotype

The chemical reactions and pathways resulting in the breakdown of ketones, a class of organic compounds that contain the carbonyl group, CO, and in which the carbonyl group is bonded only to carbon atoms. The general formula for a ketone is RCOR, where R and R are alkyl or aryl groups.

Genes annotated directly (3):
- dhaK (dihydroxyacetone kinase subunit K): acts upstream of or within, IMP PMID:11021910
- fsaA (fructose-6-phosphate aldolase 1): involved in, IMP PMID:31126940; IEA
- fsaB (fructose-6-phosphate aldolase 2): acts upstream of or within, IMP PMID:31126940 | involved in, IEA

Further genes annotated to more specific terms (10):
- dkgA (methylglyoxal reductase DkgA)
- dkgB (methylglyoxal reductase DkgB)
- gldA (L-1,2-propanediol dehydrogenase/glycerol dehydrogenase)
- gloA (lactoylglutathione lyase)
- gloB (hydroxyacylglutathione hydrolase GloB)
- gpr (L-glyceraldehyde 3-phosphate reductase)
- hchA (protein/nucleic acid deglycase 1)
- yajL (protein/nucleic acid deglycase 3)
- yeaE (methylglyoxal reductase YeaE)
- yhbO (protein/nucleic acid deglycase 2)

Identifier: GO:0042182
Synonyms: ketone breakdown; ketone catabolism; ketone degradation
Parent terms: is a ketone metabolic process; is a small molecule catabolic process
Child terms with annotated genes: methylglyoxal catabolic process (10)
